increased protein-RNA interaction
Schizosaccharomyces pombe, PomBase single-locus phenotype annotations

A molecular function phenotype in which an interaction between a protein and RNA is increased. One of the relevant gene products may be encoded by the mutated gene, or both the RNA and protein may be encoded by genes other than the mutated one.

Identifier: FYPO:0002135
Synonyms: increased RNA binding; increased RNA-protein interaction
Parent terms: is a abnormal protein-RNA interaction
Child terms with annotated genes: increased small RNA binding (1); increased tRNA binding (1)

Genes whose perturbation gives this phenotype (3):
- pek1 (MAP kinase kinase Pek1): pek1-DD (amino_acid_mutation, Not assayed or wild type, gel electrophoresis) PMID:12931193
- pmk1 (MAP kinase Pmk1): pmk1delta (deletion, transcript expression level) PMID:19279143
- nrd1 (RNA-binding protein Nrd1): nrd1-T40A,T126A (amino_acid_mutation, Not assayed or wild type, transcript expression level) PMID:19279143

Further genes annotated to more specific terms (2):
cid14, rpc11
